gap junction hemi-channel activity (GO:0055077)
Caenorhabditis elegans, WormEnrichr library Coexpression Predicted GO Molecular Function 2018

Set type: genes predicted for the term from their co-expression with genes already linked to it

Genes (144):
aat-3, aat-5, acr-8, aex-3, alr-1, aptf-1, asd-2, atgp-1, avr-14, B0198.3, bbs-1, C09D4.1, C17H11.6, ccb-1, cdk-14, ceh-22, ceh-31, ceh-34, ceh-48, cest-16, cest-17, cest-19, cfi-1, cka-2, ckr-2,
clhm-1, clip-1, cnb-1, cpna-5, cwn-1, daf-19, daf-3, dep-1, dma-1, dsh-1, dyf-18, efn-2, egl-15, egl-19, egl-30, egl-38, egl-44, exc-7, F10E7.9, F11E6.8, F21D12.3, F26E4.3, F43B10.1, F47G4.4, gar-3,
gbb-1, gid-2, gpa-17, gpa-7, H10E21.5, hif-1, his-71, inx-1, inx-10, inx-12, inx-13, inx-15, inx-5, inx-6, jmjd-3.1, jnk-1, kin-2, kin-29, kin-36, klc-2, klp-3, ldb-1, lev-1, lgc-27, lgc-39,
lin-14, lin-18, M03C11.1, madd-2, mapk-15, marc-4, mig-10, mps-2, mrp-1, nab-1, nhr-3, nhr-43, nhx-5, nsy-4, pef-1, pha-4, pitp-1, pmk-3, pros-1, ptb-1, ptl-1, ptp-3, rei-2, rga-2, rgs-1,
rhgf-2, rrc-1, rtkn-1, sad-1, scpl-3, seb-3, sem-4, sfrp-1, shl-1, shw-1, slo-1, snf-1, soc-2, stn-1, sup-12, syd-1, syd-9, syg-2, tag-343, tax-6, tmc-2, tpa-1, ttx-1, ttyh-1, twf-2,
unc-103, unc-115, unc-129, unc-14, unc-18, unc-2, unc-3, unc-36, unc-43, unc-49, unc-53, unc-73, unc-82, unc-86, unc-96, Y42A5A.1, Y67D8C.9, ZC190.4, zfh-2
